Organism: Rattus norvegicus
Source: Reactome, Enrichment Map gene sets
Note: members projected from human orthologs

Genes (108):
Adrm1 Ap2a1 Ap2a2 Ap2b1 Ap2m1 Ap2s1 Arrb2 Calm3 Camk2a Clta Cltb Cltc Ctnnb1 Daam1 Dvl1 Dvl2 Dvl3 Fzd1 Fzd2 Fzd3 Fzd4 Fzd5 Fzd6 Fzd7 Fzd8
Gnao1 Gnat2 Gnb1 Gnb2 Gnb3 Gnb4 Gnb5 Gng10-ps1 Gng11 Gng12 Gng3 Gng4 Gng5 Gng7 Gng8 Gngt1 Kras Lef1 Map3k7 Nfatc1 Nlk Pard6a Pde6a Pde6b Pde6g
Pfn1 Ppp3ca Ppp3cb Ppp3r1 Prickle1 Prkca Prkcb Prkcg Psma1 Psma2 Psma3 Psma4 Psma5 Psma6 Psma7 Psmb1 Psmb2 Psmb3 Psmb4 Psmb5 Psmb6 Psmb6l1 Psmb7 Psmc1 Psmc2
Psmc3 Psmc4 Psmc5 Psmc6 Psmd1 Psmd11 Psmd12 Psmd13 Psmd14 Psmd2 Psmd3 Psmd6 Psmd7 Psmd8 Rac1 Rac2 Rhoa Ror1 Ror2 Rps27a Smurf1 Smurf2 Tcf7 Tcf7l1 Tcf7l2
Ubb Ubbl1 Ubc Wnt1 Wnt11 Wnt4 Wnt5a Wnt5b

Pathway: Beta-catenin independent WNT signaling
Identifier: 10186229
